Disease: ataxia telangiectasia
Species: Homo sapiens
Database: Rat Genome Database disease ontology annotations
Description: An autosomal recessive cerebellar ataxia that is characterized by cerebellar ataxia, telangiectases, immune defects, and a predisposition to malignancy and that has material basis in homozygous or compound heterozygous mutation in the ATM gene on chromosome 11q22.
Identifier: DOID:12704
Synonyms: AT; AT1; ataxia telangiectasia syndrome; Boder-Sedgwick syndrome; cerebello-oculocutaneous telangiectasia; Louis-Bar syndrome
Parent terms: is a autosomal recessive cerebellar ataxia; is a telangiectasis; is a primary immunodeficiency disease; is a Neurocutaneous Syndromes; is a DNA Repair-Deficiency Disorders
Child terms with annotated genes: ataxia-oculomotor apraxia 3 (1); ataxia-oculomotor apraxia 4 (1); Ataxia Telangiectasia Like Disorder (2)
Evidence codes: EXP inferred from experiment; IAGP association of genotype and phenotype; IDA direct assay; IEP expression pattern; ISO sequence orthology; ISS sequence or structural similarity

Genes annotated directly (12):
- MSH6 (mutS homolog 6): IAGP from ClinVar PMID:23621914
- IL2 (interleukin 2): IDA PMID:6432389
- IFNG (interferon gamma): IDA PMID:6432389
- BAX (BCL2 associated X, apoptosis regulator): susceptibility, IAGP PMID:19898928
- C11orf65 (chromosome 11 open reading frame 65): IAGP from ClinVar; IAGP from ClinVar PMID:10023947; IAGP from ClinVar PMID:10330348; 7 more
- BIK (BCL2 interacting killer): susceptibility, IAGP PMID:19898928
- BAK1 (BCL2 antagonist/killer 1): IAGP PMID:19898928
- ATM (ATM serine/threonine kinase): EXP from CTD PMID:11507241; IAGP from ClinVar; IAGP from OMIM; 150 more
- BRAF (B-Raf proto-oncogene, serine/threonine kinase): IAGP from ClinVar PMID:16439621; IAGP from ClinVar PMID:22495831
- HDAC4 (histone deacetylase 4): IEP PMID:22466704; ISO PMID:22466704 | treatment, IDA PMID:22466704
- ADA2 (adenosine deaminase 2): IAGP from ClinVar PMID:25741868
- IL6 (interleukin 6): severity, IEP PMID:26851119

Further genes annotated to more specific terms (4):
- MRE11 (MRE11 double strand break repair nuclease)
- PCNA (proliferating cell nuclear antigen)
- PNKP (polynucleotide kinase 3'-phosphatase)
- PIK3R5 (phosphoinositide-3-kinase regulatory subunit 5)
